Disease: autosomal dominant nonsyndromic deafness 81
Species: Mus musculus
Database: Alliance of Genome Resources disease annotations
Description: An autosomal dominant nonsyndromic deafness that has material basis in heterozygous mutation in the ELMOD3 gene on chromosome 2p11.
Identifier: DOID:0070608
Synonyms: autosomal dominant deafness 81; DFNA81; HEARING LOSS, AUTOSOMAL DOMINANT 81
Parent terms: is a autosomal dominant nonsyndromic deafness
Evidence codes: IEA electronic annotation

Associated genes (1):
- Elmod3 (ELMO/CED-12 domain containing 3): implicated via orthology, IEA based on ELMOD3 (Hsa)
